Skin/Hair/Eye Pigmentation, Variation In, 5
Rattus norvegicus, Rat Genome Database disease ontology annotations

Identifier: DOID:9006017
Synonyms: SHEP5; Skin-Hair-Eye Pigmentation 5, Black-Nonblack Hair; Skin-Hair-Eye Pigmentation 5, Dark-Fair Skin; Skin-Hair-Eye Pigmentation 5, Dark-Light Eyes
Parent terms: is a pigmentation disease; is a Skin Abnormalities
Evidence codes: ISO sequence orthology

Genes annotated directly (1):
- Slc45a2 (solute carrier family 45, member 2): ISO from OMIM; ISO from ClinVar PMID:14961451
